ZSCAN5B (zinc finger and SCAN domain containing 5B)
Homo sapiens, ChEA3 tissue library, liver

Content: genes co-expressed with the factor in samples of this tissue

Co-expressed genes (300):
RP11-731D1.3 AC073150.6 IFNWP15 RPL23AP29 RP11-107C10.1 GTF3AP5 TPT1P8 AC013410.1 CTD-2535L24.2 ALDH7A1P2 TAS2R39 AC012066.1 RP11-546M4.1 PPATP1 MTHFD2P6 RP11-50B3.1 AC007386.3 DDX3P2 THAP12P4 RPL23AP35 RP4-669B10.6 NIP7P2 RP11-109M19.4 RP11-174O3.4 RPS6P22
RP11-759A9.2 RP11-433P17.1 RPS20P1 SPCS2P3 CTAGE12P RP11-263I1.1 OR1L6 AC138645.2 VDAC1P13 RP11-159H10.1 AC017028.1 CTA-313A17.2 PPP2R2DP1 CCT7P2 AC006960.5 RP11-393N21.1 MTCO1P30 HYDIN2 UGT1A12P RP11-109L13.5 RPL6P2 CTC-559E9.9 SPDYE4 RP11-520B13.8 CTBP2P7
PARD3B NT5C1B-RDH14 AC007041.2 AC009303.3 OR2AE1 SETP21 BNIP3P27 HMGN1P12 RSPH6A RPL23AP90 SDHDP2 OR5AW1P PSMC1P9 HMGN1P28 ENPP7P14 RP5-972B16.2 RIMKLBP1 AC009948.7 RP11-374M1.10 AC018442.1 AC073109.2 RPL7P14 RPS3P7 PHB1P6 TPM3P7
AC017079.3 ZNF705D AC006355.3 RP11-525G12.1 RPL5P16 MTCO1P31 ATP5MC1P3 CTC-398G3.6 RP11-142I2.1 TMEM252 RP11-241F15.5 RPL5P14 GTF2IP14 SPATA31D5P RP11-74E24.2 RP11-614F17.1 AC004945.1 RPL12P10 SEPTIN10P1 PMFBP1 ERICH3 AC104058.1 POLHP1 GAPDHP47 RP11-798G7.4
RP11-844P9.4 RP1-96H9.5 RPL5P7 MTCO1P1 RP3-400B16.2 SPATA31H1 RP11-290L7.3 RP11-995C19.2 RP11-792A8.1 YBX1P8 MORF4L1P5 CTC-471F3.5 NANOGP4 CTB-79E8.3 SRP68P1 AC009961.5 IFNNP NPM1P40 RP4-733B9.1 AC109829.1 RBM33 COX5BP3 RP11-307E17.9 KATNBL1P6 RP13-254B10.1
AC003006.7 GS1-124K5.9 AC018892.9 BAZ2B OVOL3 AC013410.2 HMGA1P8 PTMAP1 AC004854.5 RP11-810D13.1 RPL35P3 MTRNR2L7 HYDIN MTND6P15 OR2A2 FIGN RP11-102M11.1 CTD-2138O14.1 RP11-674I16.1 SATL1 RP11-645C24.6 AC005488.11 LL0XNC01-39B3.1 VTI1BP2 PDCL3P5
DYNLT3P2 GCSHP4 KCTD9P5 CTD-2007H13.1 ANKRD18CP RP11-443F16.1 VN1R80P CLDN24 CATSPERT GJA1P1 CTD-3199J23.6 RP11-144C15.1 SEPTIN14P8 RP11-1319K7.1 RP11-195E2.2 RPS3AP29 AC004980.10 AC091633.2 CTC-563A5.4 RP11-30B1.1 CCDC172 RP11-12A20.10 HMGB1P16 RPL23AP32 RP11-476C8.2
SMARCE1P1 OR52D1 CICP22 SERPINI2 RBMX2P3 CTD-2027I19.2 CNN2P6 EEF1A1P5 RP5-1147A1.1 PRAMEF19 MKRN5P PEG3 ENPP7P12 BNIP3P40 NCAPGP1 NFAT5 RP11-346C16.2 RP11-144C15.2 AC019097.7 RP11-298C3.2 AC008069.2 RP11-374M1.11 SETP12 RP11-1084J3.3 XXYAC-YM21GA2.1
RP11-512F24.1 AC009977.1 SMARCE1P6 RELN NTAN1P2 AC064836.3 CTD-2553L13.7 C3orf22 RBM22P4 RP11-777B9.5 CEP170P1 GPS2P1 RPL21P28 RP11-265B8.5 PRELID2P1 AC004076.9 UGT1A13P RP11-501C14.7 AC016831.6 CTB-54O9.9 GS1-124K5.2 SNX29P1 RP11-153M7.1 TUBB4BP2 SKINT1L
UTRN SIAE RP11-50D9.4 NPM1P13 MCCD1P1 RP5-1147A1.2 VPS54 OR2S1P RP11-47I22.4 ATP6V0E1P1 HNRNPA1P53 RP11-666O2.5 DNAI2 RP11-174N3.4 ARL13A NKD1 CTD-2060C23.1 RP11-198M15.1 TSGA10 RP11-83A24.1 AC008065.1 AC127070.1 RP11-536C10.3 VWA3A ATP5PDP2
FAM194C RP11-864G5.1 RP11-401L13.4 C4orf17 ZIM2 RP4-595K12.2 UBN2 XXBAC-BPG32J3.22 PGM5P2 RP11-391L3.5 EIF4HP1 COBLL1 MTRNR2L5 BTF3L4P1 MTND6P19 AKAP9 GAPDHP33 RP11-329J18.4 MAML3 MAB21L3 AC093850.1 NKX2-5 AC073063.10 RP11-235E17.2 NSRP1P1
FXNP2 RP11-468H14.1 GUSBP9 GPRC5D OR7E117P MSTN CTD-2015B23.2 OR5B21 BRAF KB-1396H2.2 TPM3P6 MAGEA5P INO80D RP11-296E7.1 TNRC18P3 MAP4K4 PRSS38 CH507-396I9.7 RP11-927P21.8 ST3GAL1 AC008565.1 RP11-72B4.2 LA16C-306E5.1 CRHR2 MAGEA4
